NS-398
Homo sapiens, Probes & Drugs

Targets (14):
- CYP2C19 (cytochrome P450 family 2 subfamily C member 19): biochemical pActivity 7.1
- ALOX15 (arachidonate 15-lipoxygenase): biochemical pActivity 4.8
- TSHR (thyroid stimulating hormone receptor): biochemical pActivity 4.4
- CYP3A4 (cytochrome P450 family 3 subfamily A member 4): biochemical pActivity 4.7
- ALDH1A1 (aldehyde dehydrogenase 1 family member A1): biochemical pActivity 4.62
- CYP19A1 (cytochrome P450 family 19 subfamily A member 1): cellular pActivity 6.17
- PTGS2 (prostaglandin-endoperoxide synthase 2): inhibitor; biochemical pActivity 7.07; cellular pActivity 5.5
- MEN1 (menin 1): biochemical pActivity 4.4
- CYP1A2 (cytochrome P450 family 1 subfamily A member 2): biochemical pActivity 5.4
- KMT2A (lysine methyltransferase 2A): biochemical pActivity 4.4
- MAPT (microtubule associated protein tau): biochemical pActivity 4.4
- PTGS1 (prostaglandin-endoperoxide synthase 1): biochemical pActivity 5.48; cellular pActivity 5.52
- CYP2D6 (cytochrome P450 family 2 subfamily D member 6 (gene/pseudogene)): biochemical pActivity 7.3
- PTGES (prostaglandin E synthase): biochemical pActivity 4.7; cellular pActivity 4.7
